Organism: Homo sapiens
Source: Harmonizome dataset Pathway Commons Protein-Protein Interactions
Set type: interacting protein
Association: protein-protein associations from low-throughput or high-throughput protein-protein interaction data
Measurement: association by data aggregation

Genes (28):
PSMA6, TRIP4, NR0B2, ZNF440, PSMA8, H1-10, GLI1, PCBD2, UBC, HIF1A, SSX4B, SUMO2, MYC, PSMA7, PSMA5, HDGF, ATF6B, H1-0, FUBP3, CREBZF, FOS, VIM, ZNF580, RBL2, SRSF1,
TAF1, ATF6, ESR1

Set: XBP1
X-box binding protein 1. This gene encodes a transcription factor that regulates MHC class II genes by binding to a promoter element referred to as an X box. This gene product is a bZIP protein, which was also identified as a cellular transcription factor that binds to an enhancer in the promoter of the T cell leukemia virus type 1 promoter. It may increase expression of viral proteins by acting as the DNA binding partner of a viral transactivator. It has been found that upon accumulation of unfolded proteins in the endoplasmic reticulum (ER), the mRNA of this gene is processed to an active form by an unconventional splicing mechanism that is mediated by the endonuclease inositol-requiring enzyme 1 (IRE1). The resulting loss of 26 nt from the spliced mRNA causes a frame-shift and an isoform XBP1(S), which is the functionally active transcription factor. The isoform encoded by the unspliced mRNA, XBP1(U), is constitutively expressed, and thought to function as a negative feedback regulator of XBP1(S), which shuts off transcription of target genes during the recovery phase of ER stress. A pseudogene of XBP1 has been identified and localized to chromosome 5. [provided by RefSeq, Jul 2008] (NCBI Entrez Gene Database, 7494)
Link: http://www.ncbi.nlm.nih.gov/gene/7494
